MHC class I peptide loading complex
Mus musculus, Gene Ontology annotations

A large, multisubunit complex which consists of the MHC class I-beta 2 microglobulin dimer, the transporter associated with antigen presentation (TAP), tapasin (an MHC-encoded membrane protein), the chaperone calreticulin and the thiol oxidoreductase ERp57. Functions in the assembly of peptides with newly synthesized MHC class I molecules.

Identifier: GO:0042824
Synonyms: peptide-loading complex
Parent terms: is a membrane protein complex; is a endoplasmic reticulum protein-containing complex; part of endoplasmic reticulum membrane
Child terms with annotated genes: TAP complex (3); Tapasin-ERp57 complex (2)
Aspect: cellular component
Evidence codes: IBA biological aspect of ancestor; IEA electronic annotation; IMP mutant phenotype; ISO sequence orthology

Genes annotated directly (7):
- Pdia3 (protein disulfide isomerase associated 3): is active in, ISO | part of, ISO; IEA
- Tapbpl (TAP binding protein-like): part of, IBA
- Tap2 (transporter 2, ATP-binding cassette, sub-family B (MDR/TAP)): is active in, ISO | part of, IBA; ISO; IEA
- Tapbp (TAP binding protein): is active in, ISO | part of, IBA; ISO; IEA
- Tap1 (transporter 1, ATP-binding cassette, sub-family B (MDR/TAP)): is active in, ISO | part of, IBA; ISO; IEA
- Calr (calreticulin): is active in, ISO | part of, IMP PMID:11825569; IEA; ISO
- B2m (beta-2 microglobulin): is active in, ISO | part of, IEA; ISO

Genes annotated directly: is active in, ISO | part of, ISO (7):
- H2-Q8 (histocompatibility 2, Q region locus 8)
- H2-D1 (histocompatibility 2, D region locus 1)
- H2-T23 (histocompatibility 2, T region locus 23)
- H2-Q10 (histocompatibility 2, Q region locus 10)
- H2-K1 (histocompatibility 2, K1, K region)
- H2-L (histocompatibility 2, D region locus L)
- H2-Q7 (histocompatibility 2, Q region locus 7)

Genes annotated directly: part of, ISO (4):
- H2-Q1 (histocompatibility 2, Q region locus 1)
- H2-Q2 (histocompatibility 2, Q region locus 2)
- H2-Q4 (histocompatibility 2, Q region locus 4)
- H2-Q6 (histocompatibility 2, Q region locus 6)
